Disease: pulmonary hypertension, primary, 3
Species: Homo sapiens
Database: GenCC gene-disease validity submissions
Identifier: MONDO:0014135

Genes (1):
- CAV1 (caveolin 1): limited (autosomal dominant, Ambry Genetics); strong (autosomal dominant, Labcorp Genetics (formerly Invitae)) PMID:18211975 PMID:18237401
